# H3K9ac_Brain Mid Frontal Lobe

Organism: Homo sapiens
Source: Harmonizome dataset Roadmap Epigenomics Histone Modification Site Profiles
Set type: histone modification site profile
Association: gene-histone modification site profile associations by modification of histone near gene in cell or tissue
Measurement: histone DNA-binding by ChIP-seq

Genes (2570):
AAGAB, AARSD1, AASDHPPT, AATF, ABCA15P, ABCA5, ABCA7, ABCA8, ABCB7, ABCC1, ABCC4, ABCC8, ABCD3, ABHD13, ABHD17B, ABHD5, ABL2, ABLIM1, ABRACL, ABRAXAS1, ABTB2, ACBD3, ACBD6, ACO2, ACOT9,
ACOX3, ACP7, ACSS3, ACTL6B, ACTR10, ACTR2, ACTR6, ACVR1, ACVR1C, ACVR2B, ACY3, ACYP2, ADAM17, ADAM33, ADAMTS19, ADAMTS6, ADAMTS7, ADCK1, ADGRD1, ADGRV1, ADK, ADNP2, ADPRH, ADRA1A, AEBP2,
AFAP1, AFDN, AFG1L, AFG2A, AFMID, AGBL2, AGBL4, AGO4, AGPAT3, AGPAT5, AHSA2P, AK7, AK8, AKAP7, AKAP8L, AKR1E2, AKR7A3, AKTIP, ALDH18A1, ALDH1B1, ALDH2, ALG10, ALG8, ALK, ALMS1,
ALOX5, ALOXE3, ALPL, AMDHD1, AMER1, AMFR, AMIGO3, AMOTL1, AMZ2, ANAPC1, ANKH, ANKIB1, ANKMY2, ANKRD13C, ANKRD18B, ANKRD18DP, ANKRD2, ANKRD24, ANKRD27, ANKRD28, ANKRD29, ANKRD31, ANKRD36B, ANKRD36BP2, ANKRD42,
ANKRD50, ANKS1B, ANLN, ANO5, ANXA2R, ANXA4, ANXA7, AP1AR, AP1G1, AP1S2, AP2B1, AP2M1, AP3B1, AP3B2, AP3M1, AP4S1, AP5M1, AP5Z1, APAF1, APBA1, APBA2, APH1B, APOA1, APPL1, APTX,
AQP3, AQP4, AQP4-AS1, AQR, ARB2A, ARHGAP11A, ARHGAP12, ARHGAP19, ARHGAP19-SLIT1, ARHGAP20, ARHGAP42, ARHGEF10, ARHGEF10L, ARHGEF12, ARHGEF3, ARIH1, ARK2N, ARL1, ARL14EP, ARL3, ARMC3, ARMH1, ARSA, ART5, AS3MT,
ASAH2B, ASB7, ASPM, ASPRV1, ASXL1, ATAD1, ATAD2B, ATAD3A, ATAD3B, ATF2, ATG16L1, ATG4A, ATL2, ATM, ATOH7, ATOX1, ATP10D, ATP1A3, ATP23, ATP2B4, ATP2C1, ATP5F1A, ATP5IF1, ATP5MG, ATP5MJ,
ATP6V0A2, ATP6V0E2, ATP8A2, ATP8B2, ATP9A, ATP9B, ATRN, ATRX, ATXN3, AUH, AUNIP, AURKB, AUTS2, AVPR1B, AXDND1, B2M, B3GAT3, BABAM2, BAG2, BBS1, BBS4, BBS5, BCAS3, BCDIN3D, BCL7B,
BCL9, BCO1, BDP1, BEAN1, BEST4, BEX2, BGN, BICC1, BICDL1, BIRC2, BLM, BLMH, BLVRA, BLVRB, BMI1, BNIP1, BOLA1, BOLA3, BOLA3-DT, BORA, BPHL, BPNT1, BRCC3, BRD1, BRF1,
BRICD5, BRIP1, BRME1, BRMS1L, BTBD2, BTBD8, BTBD9, BTF3, BTG3, BTN2A2, BTN2A3P, BTN3A2, BUB1, BUB1B, BUD13, C11orf68, C12orf42, C12orf60, C16orf46, C19orf25, C19orf44, C1D, C1orf53, C1orf94, C1QTNF3,
C1S, C2CD3, C2orf15, C2orf42, C3orf38, C3orf52, C3orf70, C4orf46, C5orf52, C5orf63, C6orf118, C6orf120, C8G, C8orf48, C9orf85, CA11, CA13, CA3, CA8, CAB39L, CABCOCO1, CACNA2D2, CACNB1, CACNG2, CACTIN-AS1,
CALR3, CAMSAP1, CANX, CAP1, CAP2, CARD19, CARMIL1, CARMIL3, CASP6, CASP8AP2, CAST, CAT, CATSPERG, CBFA2T2, CBLL1, CBX5, CC2D1A, CCDC106, CCDC117, CCDC122, CCDC13, CCDC134, CCDC146, CCDC149, CCDC150,
CCDC170, CCDC171, CCDC175, CCDC178, CCDC3, CCDC34, CCDC39, CCDC6, CCDC82, CCDC97, CCN3, CCNA2, CCNB1, CCNE1, CCNG2, CCNI, CCNL2, CCNYL1, CCP110, CCT4, CCT6A2P, CD109, CDC23, CDC27, CDC37L1,
CDC42SE2, CDH18, CDH2, CDH8, CDIN1, CDK13, CDK19, CDK5R1, CDKL2, CDKN2A, CDKN2B, CDKN2B-AS1, CDO1, CDR2, CEBPA, CECR7, CENATAC, CENPBD1P, CENPK, CENPL, CENPU, CEP112, CEP126, CEP135, CEP152,
CEP192, CEP350, CEP41, CEP55, CEP57, CEP83, CEP85L, CERK, CERT1, CFAP161, CFAP206, CFAP20DC, CFAP210, CFAP221, CFAP263, CFAP276, CFAP299, CFAP300, CFAP36, CFAP43, CFAP52, CFAP65, CFAP74, CFAP91, CFDP1,
CFL1, CFL1P1, CGGBP1, CHCHD3, CHCHD5, CHCHD6, CHCHD7, CHD1L, CHD6, CHM, CHMP1B, CHMP2B, CHMP3, CHRNA5, CHRNA7, CHTOP, CHUK, CHURC1, CHURC1-FNTB, CIAO3, CIBAR1-DT, CIMAP3, CIMIP6, CIP2A, CISD1,
CISD2, CIT, CKAP2L, CKMT2, CLDN1, CLDN15, CLDN23, CLEC2B, CLGN, CLIP1, CLN5, CLN6, CLP1, CLUHP3, CLXN, CLYBL, CMAHP, CMAS, CMC1, CMC4, CMKLR1, CMPK2, CMTM2, CMTM3, CMTM6,
CNIH2, CNIH4, CNOT11, CNRIP1, CNTLN, CNTN5, CNTN6, COA1, COG6, COL14A1, COL21A1, COL24A1, COL8A1, COLEC12, COMMD1, COMMD10, COMMD4, COMMD5, COMMD8, COPG2, COPS2, COPS5, COQ3, COX10, COX5A,
COX7A2, COX7A2L, CPAP, CPNE2, CPNE6, CPNE8, CPT1B, CPVL, CRACR2A, CRBN, CRELD1, CRYBB2P1, CRYGD, CRYZL1, CSMD1, CSNK1G1, CSTB, CSTF3, CSTPP1, CTC1, CTDSPL2, CTNNA1, CTNNBL1, CTSC, CTSH,
CTSO, CTXN1, CTXN2, CTXN3, CUL2, CUL3, CUX1, CUX2, CWC27, CWF19L2, CXCL1, CXCL2, CXCL3, CXCL5, CYCS, CYP1A1, CYP27A1, CYP2J2, CYP46A1, CYP4V2, CYP4X1, CYP7B1, CYYR1, DARS2, DBF4B,
DBX2, DCAF10, DCAF15, DCAF4, DCDC1, DCHS1, DCHS2, DCP1B, DCTN6, DCUN1D5, DDIT4L, DDO, DDX11, DDX11L2, DDX27, DDX28, DDX31, DDX46, DDX55, DDX6, DDX60, DDX60L, DEDD, DENND1B, DENND6A,
DENND6B, DEPDC1, DEPDC5, DERA, DET1, DHCR7, DHDH, DHFR, DHRS4, DHRS7, DHX30, DHX35, DHX40, DIPK1B, DIS3L, DIS3L2, DKFZP434A062, DKK2, DLAT, DLEU1, DLGAP5, DLST, DMAC2, DMAC2L, DMRT2,
DNA2, DNAAF9, DNAH12, DNAH6, DNAH9, DNAI3, DNAI7, DNAJA4, DNAJB4, DNAJB6, DNAJC1, DNAJC24, DNTTIP1, DOC2GP, DOCK10, DOCK3, DOCK9, DOK5, DPH5, DPH6, DPP6, DPY19L2, DPY19L2P2, DPY19L2P4, DPY19L4,
DPYSL5, DRAM1, DRAP1, DRC11, DRC2, DRC9, DRG1, DRG2, DST, DTWD1, DUS1L, DUSP1, DUSP16, DUSP2, DUT, DYNC2H1, DYNC2I2, DYNC2LI1, DYNLRB2, DYNLT2B, DYNLT3, DYNLT5, DZIP3, E2F5, ECD,
ECE2, ECRG4, EDEM1, EDEM2, EEF1E1, EEF1E1-BLOC1S5, EEF2KMT, EEFSEC, EFCAB10, EFCAB13, EFHD1, EFL1, EFNB1, EFNB3, EGOT, EHD4, EID3, EIF1AX, EIF2B5, EIF2S3, EIF3D, EIF3E, EIF3H, EIF4ENIF1, EIF6,
ELAPOR1, ELAVL4, ELMOD2, ELOC, ELP4, EMB, EMBP1, EMC4, EMC7, EML5, ENKUR, ENOX1, ENOX2, ENPP2, ENPP4, ENPP7, ENTPD3, ENTPD3-AS1, EPB41L3, EPB41L4A, EPB41L5, EPG5, EPHA10, EPHA3, EPHA6,
EPHB2, EPM2A, EPOP, EPSTI1, ERAL1, ERAP1, ERBIN, ERC2, ERCC2, ERCC6L, ERCC6L2, ERCC6L2-AS1, ERCC8, ERICH3, ERMP1, ERP29, ESCO1, ESD, ESR2, ETAA1, ETFRF1, EXD2, EXD3, EXOC3, EXOC3-AS1,
EXOC4, EXOC5, EXOSC7, EXOSC9, EYA3, F11R, F2R, FAAP24, FABP5, FAF1, FAH, FAHD2B, FAM110C, FAM111B, FAM117B, FAM120A, FAM133B, FAM135A, FAM135B, FAM149B1, FAM156A, FAM161A, FAM162A, FAM162B, FAM180B,
FAM184A, FAM184B, FAM185A, FAM201A, FAM20B, FAM220A, FAM221A, FAM222B, FAM227B, FAM229B, FAM234A, FAM234B, FAM24B, FAM24B-CUZD1, FAM3A, FAM3C, FAM47E-STBD1, FAM50B, FAM53A, FAM66B, FAM78B, FAM86C1P, FAM86C2P, FAM86EP, FAM86FP,
FAM91A1, FANCA, FANCF, FANCL, FARSB, FASTKD2, FAT4, FBF1, FBLIM1, FBLN7, FBXL12, FBXL19, FBXO22, FBXO25, FBXO27, FBXO4, FBXO47, FBXO7, FBXW7, FCSK, FGF12, FGF5, FGGY, FHIP1A, FHOD3,
FIGNL1, FILIP1, FIP1L1, FKBP1B, FKBP3, FLII, FLJ30679, FLNA, FLT3LG, FLVCR2, FMNL3, FMO4, FMR1, FN3K, FNBP1L, FOLH1, FOXRED1, FPGT, FPGT-TNNI3K, FRAS1, FREM2, FRMD3, FRMD8, FRMPD1, FRMPD4,
FSD1, FSTL5, FTCDNL1, FTO, FXYD6, FZD7, G0S2, GABPA, GABPB1-IT1, GABRA3, GABRG1, GADD45G, GALM, GALNT17, GALNT18, GALNT3, GALNTL6, GANC, GAREM1, GART, GAS2L1, GAS2L3, GAS5, GBP4, GCC2,
GCH1, GCSH, GDF10, GEMIN6, GEN1, GFUS, GGT1, GGT5, GGT7, GHR, GID4, GIMAP8, GIN1, GINS3, GIPC1, GIPC2, GK, GK5, GLB1, GLI3, GLIPR1L2, GLO1, GLRA3, GLRB, GLRX5,
GLS2, GMCL1, GMEB2, GMPS, GNAL, GNG12, GNG2, GNPDA2, GNPNAT1, GNS, GOLGA3, GOLM2, GOLPH3L, GOSR1, GPAT4, GPATCH11, GPHRA, GPR107, GPR137B, GPR137C, GPR19, GPR27, GPR52, GPRC5C, GPSM1,
GRAMD1A, GRAMD1C, GREM2, GRIP1, GRM5, GRWD1, GSPT2, GSTO2, GTF2H2C, GTF2H2C_2, GTF3C4, GTPBP10, GTPBP8, GUCY1B1, GUCY2EP, GUF1, GUSBP5, GYG1, H1-10, H1-10-AS1, H1-2, H2AC11, H2AC13, H2AC15, H2BC10,
H2BC12, H2BC21, H2BC6, H2BC8, H3-3A, H3C2, H3P6, H4C1, H4C3, H4C4, HAAO, HACD1, HACD4, HACE1, HAPLN4, HAR1A, HAS2, HAUS1, HAUS6, HAUS7, HAX1, HCAR1, HCG11, HCG25, HDAC1,
HDAC9, HDX, HELB, HELLS, HEMK2, HERC1, HERC3, HERC5, HERC6, HES1, HES4, HEY2, HFM1, HGF, HIBADH, HIGD2B, HILPDA, HIVEP1, HJURP, HLA-H, HMCES, HMCN1, HMGB3P1, HMGCL, HMGN5,
HMMR, HMOX1, HMSD, HNRNPKP3, HNRNPLL, HOMER3, HOXD1, HPDL, HPRT1, HPS5, HPSE, HRAS, HS2ST1, HS6ST3, HSCB, HSD17B11, HSD17B12, HSD17B7, HSD17B7P2, HSF2, HSP90B1, HSPA13, HTATIP2, HTATSF1, HTR1B,
HTR7, HUNK, HYCC1, HYDIN, HYKK, IARS1, ICAM1, ICOSLG, IDE, IDH3A, IFI27L2, IFI44, IFIH1, IFIT1, IFT74, IFT88, IKBKB, IL10RB, IL11RA, IL12A, IL12RB2, IL15, IL17RC, IL20RA, IL27RA,
IL36R, IL6, IMMP1L, IMPA1, IMPACT, ING3, INGX, INPP1, INPP4A, INPP4B, INSIG2, INSRR, IQCH, IQUB, IRF1, ISG20, ISLR2, ITGA1, ITGB1, ITGB8, ITGBL1, ITPKA, ITPR1, ITPR3, ITSN2,
JAK1, JMJD1C, JRKL, JUN, KANK1, KANK2, KBTBD3, KCNC3, KCNE3, KCNG3, KCNH7, KCNIP1, KCNJ3, KCNJ5, KCNJ8, KCNK5, KCNK6, KCNQ3, KCNT2, KCTD18, KCTD19, KCTD20, KCTD5, KCTD9, KDELR3,
KDM2A, KDM5B, KDSR, KHDC1, KIAA1143, KIAA1549, KIAA1614, KIF15, KIF16B, KIF18B, KIF23, KIF4A, KLF12, KLF5, KLHDC9, KLHL26, KLHL42, KLHL8, KMT2C, KNL1, KRABD1, KRABD4, KRIT1, KRT10-AS1, KRTCAP2,
L2HGDH, LACTB, LAMTOR2, LAMTOR5, LARGE1, LARP1, LARP1B, LARS2, LAS1L, LATS1, LATS2, LBH, LCLAT1, LCMT2, LCORL, LDAF1, LDAH, LETM1, LGALSL, LGI2, LGMN, LGR4, LHFPL1, LHFPL5, LIG4,
LIMA1, LIME1, LINC00265, LINC00320, LINC00482, LINC00486, LINC00526, LINC00612, LINC01465, LINC01630, LINC02716, LINC02817, LINC02872, LINC03042, LINC03122, LINS1, LMBR1, LNPEP, LNX2, LOC100128164, LOC100128288, LOC100129361, LOC100129620, LOC100130451, LOC100131691,
LOC100133091, LOC100134868, LOC100270746, LOC100287015, LOC100288069, LOC100288846, LOC100288974, LOC100289473, LOC100379224, LOC100499489, LOC100505715, LOC100506472, LOC100506474, LOC100507250, LOC100507462, LOC148413, LOC151484, LOC220729, LOC283731, LOC283922, LOC285074, LOC286059, LOC286189, LOC339529, LOC339593,
LOC344967, LOC389247, LOC389705, LOC399815, LOC441242, LOC441666, LOC554223, LOC644554, LOC646762, LOC646938, LOC648987, LOC728392, LOC728613, LOC728819, LOC729603, LOC730102, LONRF3, LOXL3, LOXL4, LPCAT3, LPCAT4, LPGAT1, LPP, LPP-AS2, LRCH1,
LRGUK, LRIF1, LRP1B, LRP2, LRP6, LRR1, LRRC1, LRRC14B, LRRC25, LRRC36, LRRC40, LRRC61, LRRFIP1, LRRIQ1, LRRIQ3, LSAMP, LSM5, LSMEM2, LTBP1, LUZP1, LY86, LYPLAL1, LYRM2, LYSMD2, LYSMD3,
MAB21L4, MACROH2A2, MAD2L1, MAD2L2, MAF, MAGED1, MAGEE1, MAGEE2, MAGEH1, MAGI2-AS3, MAGI3, MAGOHB, MAK16, MAN1A2, MAN2B2, MAN2C1, MANEA, MANF, MAOB, MAP2K4, MAP3K20, MAPDA, MAPK10, MAPK1IP1L, MAPKAPK5-AS1,
MAPKBP1, MARCHF1, MARK1, MARVELD1, MASP1, MASTL, MATCAP2, MATN3, MAX, MBIP, MBLAC2, MBNL1, MBOAT1, MBTD1, MCF2L2, MCHR2, MCM10, MCM2, MCMDC2, MCPH1, MDH1B, ME1, ME2, MED19, MED23,
MED30, MEGF6, MEIS3, MELK, METAP1, METAP1D, METTL14, METTL27, METTL2A, METTL4, MEX3B, MFAP1, MFSD8, MGAT2, MGC72080, MIA3, MIB1, MICU1, MICU2, MIER3, MIPOL1, MIR1231, MIR1248, MIR1284, MIR1289-2,
MIR152, MIR153-1, MIR17HG, MIR195, MIR2110, MIR301B, MIR3153, MIR3175, MIR3177, MIR345, MIR34A, MIR3652, MIR4256, MIR4260, MIR4482, MIR4519, MIR4529, MIR4696, MIR4733, MIR4741, MIR4784, MIR4787, MIR4792, MIR497, MIR570,
MIR600, MIR614, MIR661, MIR760, MIR9-1, MIRLET7I, MLC1, MLF1, MLPH, MMRN2, MMS22L, MOB1B, MOCOS, MOGAT1, MOGS, MORC2, MOSPD1, MOXD1, MPDU1, MPHOSPH6, MPPE1, MPPED2, MPV17L, MPZL3, MRAP2,
MREG, MRGBP, MRNIP, MRPL12, MRPL13, MRPL15, MRPL20, MRPL23, MRPL36, MRPL39, MRPL45, MRPL50, MRPL54, MRPL9, MRPS21, MRPS30, MRPS31, MSH3, MSRB3, MST1, MST1R, MT1E, MT1F, MT1X, MT3,
MTA3, MTARC2, MTBP, MTCP1, MTF2, MTHFD1L, MTHFD2L, MTHFS, MTIF2, MTMR6, MTMR7, MTMR8, MTRF1L, MTUS1, MTX2, MTX3, MX1, MYCBP, MYH11, MYO1F, MYOCD, MYOF, MYRIP, MZT1, N4BP2L1,
NAA60, NABP1, NACC1, NAGK, NANP, NANS, NBAS, NBEAL1, NBR1, NCOA3, NCOA7, NCOR1, NCR3LG1, NDC1, NDC80, NDEL1, NDST4, NDUFA12, NDUFA5, NDUFA6, NDUFAF1, NDUFAF2, NDUFB11, NDUFB2, NDUFB9,
NDUFS4, NDUFV3, NEBL, NEIL3, NEK10, NELFB, NETO1, NEU3, NEXN, NF1, NFATC4, NFIB, NFKBIZ, NGDN, NGLY1, NIBAN2, NINL, NIPAL1, NIPBL, NIPSNAP1, NIPSNAP2, NIPSNAP3B, NIT2, NKIRAS1, NKX3-1,
NKX6-2, NME3, NME6, NME9, NOC2L, NOD2, NOL10, NOL7, NOP10, NOP2, NOPCHAP1, NOXA1, NPAT, NPFFR1, NPM2, NPNT, NPRL3, NPY5R, NQO1, NR2F6, NR4A3, NRF1, NRIP3, NRSN1, NRSN2,
NSD1, NSMCE1, NT5C3A, NTAQ1, NUCB2, NUDC, NUDCD2, NUDT15, NUDT16L2P, NUDT18, NUDT6, NUP107, NUP155, NUP35, NUP50, NUP54, NUP58, NUP93, NUSAP1, NWD2, NXN, OASL, OCIAD1, ODAD2, ODAD4,
ODF4, OFD1, OGDH, OIP5, OPA1, OPLAH, OPN4, OPTN, ORC3, OSTC, OTUD4, OTUD5, OXGR1, OXSM, OXTR, P2RX1, P2RY12, P2RY2, P4HA1, PABPC5, PACRG, PALM2AKAP2, PALS2, PAQR5, PAQR9,
PARD3, PARD6B, PARN, PARP4, PARVA, PBK, PBLD, PCBD1, PCCA, PCCB, PCDHB5, PCDHGC4, PCGF6, PCLAF, PCLO, PCNX1, PCNX2, PCP4, PCSK4, PDE3A, PDE3B, PDE4D, PDE7B, PDE8B, PDHA1,
PDIA5, PDLIM5, PDP2, PDSS1, PDSS2, PDXDC1, PDXDC2P-NPIPB14P, PDZD11, PEAR1, PECR, PEG10, PELI2, PELP1, PEX11A, PEX16, PEX26, PEX39, PEX5, PFKFB2, PFKFB3, PGAM1, PGAP1, PGAP3, PGBD4, PGCKA1,
PGM1, PGM2L1, PHACTR2, PHACTR4, PHF10, PHF19, PHF20, PHF5A, PHF8, PHIP, PHKA2, PHOSPHO2, PHOSPHO2-KLHL23, PIGB, PIGU, PIGW, PIK3CA, PILRB, PIMREG, PIP5K1B, PITPNB, PJA2, PKIA, PKNOX1, PLA2G4A,
PLAAT5, PLAG1, PLAGL1, PLAT, PLAUR, PLBD1, PLCB4, PLCE1, PLCXD3, PLD3, PLEKHA8, PLEKHJ1, PLEKHM1P1, PLIN5, PLPP5, PLPPR2, PLPPR5, PLRG1, PLSCR4, PLXND1, PM20D1, PMF1, PMF1-BGLAP, PMS2P5, PNPLA3,
POC1B, POC1B-GALNT4, POC5, POFUT3, POGLUT3, POGZ, POLA2, POLI, POLK, POLQ, POLR1D, POLR1G, POLR2C, POLR2J3, POLR2J4, POLR3G, POM121, POM121C, POMZP3, PON2, POPDC3, POU2AF3, POU6F2, PPARA, PPARG,
PPARGC1A, PPDPF, PPFIA2, PPIA, PPIC, PPIL2, PPM1D, PPM1E, PPME1, PPP1R13L, PPP1R3G, PPP2R5E, PPP4R3A, PPWD1, PRC1, PRDM10, PRDM10-DT, PRDX4, PRELID2, PRELP, PRH1-PRR4, PRIM2, PRKAA1, PRKACB, PRKCG,
PRKCI, PRKD1, PRMT5, PRMT7, PRORSD1P, PRPF39, PRPS2, PRR5, PRSS27, PRSS35, PRTFDC1, PRTG, PRXL2A, PRXL2B, PRXL2C, PSEN1, PSMA1, PSMB2, PSMB5, PSMC6, PSMD10, PSMD14, PSTPIP1, PTBP3, PTCHD4,
PTENP1, PTER, PTGES, PTGFR, PTGIS, PTGR2, PTGS2, PTH2, PTP4A1, PTPDC1, PTPN6, PTPRD, PTPRG, PUM3, PUS3, PUS7, PVR, PWWP2A, PXT1, PYROXD2, QNG1, QPCT, QPRT, QRSL1, QTMAN,
RAB27B, RAB37, RAB3C, RAB3GAP1, RAB3GAP2, RAB40C, RABGEF1, RABL2A, RABL2B, RAD51, RAD51AP2, RAD54B, RAD54L, RADX, RAET1K, RALGPS2, RANBP9, RANGRF, RAP2C, RARRES1, RARS1, RARS2, RASA2, RASSF1, RASSF3,
RAVER1, RB1, RBAK, RBAK-RBAKDN, RBBP8, RBKS, RBL1, RBM10, RBM11, RBM12B-AS1, RBM19, RBM26, RBM27, RBM42, RBM47, RBM8A, RBSN, RCC1L, RCC2, RCHY1, RCOR1, RCOR3, RELB, RELL1, RETREG1,
REXO2, REXO4, RFC1, RFC3, RFC4, RFK, RFX8, RGPD5, RGS5, RGS9, RGS9BP, RHOT1, RIC1, RIC3, RIMS2, RIN1, RIOX1, RIPPLY2, RIT1, RIT2, RMC1, RMND5A, RMST, RNASE1, RNF13,
RNF135, RNF169, RNF2, RNF217-AS1, RNF32, RNF32-DT, RNFT1, RNFT2, RNGTT, RNLS, ROBO2, RP2, RPAP1, RPGRIP1L, RPL15, RPL23AP7, RPL36A, RPL36A-HNRNPH2, RPL36AL, RPL39L, RPL7L1, RPLP0, RPP40, RPRD1B, RPS15AP10,
RPS2P32, RPS6KA3, RPS6KA5, RPS6KA6, RRN3, RRP15, RSAD1, RSL24D1, RSPH1, RTF2, RTKN2, RTL8A, RTN4IP1, RTN4RL1, RTN4RL2, RTP4, RTTN, RUBCN, RUBCNL, RUNDC1, RWDD3, S100A13, S100A6, SACK1D, SAFB,
SAFB2, SALL2, SAMD1, SAMD4A, SAMD5, SAMD9, SAMM50, SAMTOR, SANBR, SAP30, SATB1, SAV1, SAXO2, SAYSD1, SBDSP1, SCAF11, SCAF4, SCAMP5, SCAP, SCARNA20, SCML1, SCML2, SCN1A, SCN8A, SCN9A,
SCNN1G, SCRG1, SCUBE2, SCYL2, SDC2, SDHAF4, SDHAP1, SDHAP2, SDK1, SDK2, SDSL, SEC22C, SEC24C, SEC62, SEL1L, SELENOF, SELENOS, SEMA3C, SENP5, SENP7, SEPTIN7P2, SEPTIN7P9, SERINC1, SERPINE1, SERPINH1,
SESN3, SETD2, SETD9, SETDB1, SETDB2, SFI1, SFRP5, SFT2D3, SFXN2, SGO2, SH2B1, SH2B3, SH3BGRL, SH3GL3, SH3TC2, SHANK3, SHC2, SHFL, SHISA2, SHISAL2A, SHLD1, SHPRH, SIRAL2, SIX2, SKA1,
SKA3, SKIL, SLAIN2, SLC10A7, SLC12A8, SLC16A2, SLC16A6, SLC19A2, SLC24A3, SLC25A14, SLC25A15, SLC25A21, SLC25A24, SLC25A35, SLC25A43, SLC25A46, SLC25A5-AS1, SLC25A53, SLC26A4, SLC26A6, SLC27A2, SLC2A4, SLC30A7, SLC30A9, SLC35A3,
SLC35B4, SLC35D4, SLC35E4, SLC35F2, SLC35G1, SLC37A2, SLC38A9, SLC39A1, SLC43A1, SLC44A2, SLC46A2, SLC4A8, SLC6A20, SLC6A9, SLC71A1, SLC71A3P, SLC7A14, SLC7A6OS, SLC8B1, SLC9A7, SLC9B1, SLFN12, SLIT2, SLIT3, SLMAP,
SLU7, SMAD5-AS1, SMAGP, SMARCA1, SMC2, SMC6, SMCHD1, SMIM10L2A, SMIM15, SMIM26, SMIM8, SMO, SMOC1, SMYD2, SMYD3, SNCAIP, SND1, SNHG10, SNHG28, SNORA17B, SNORA44, SNORA52, SNORA6, SNORA61, SNORA70,
SNORA71A, SNORA71E, SNORA7A, SNORA7B, SNORA81, SNORD105, SNORD121B, SNORD12B, SNORD18A, SNORD19, SNORD45A, SNORD46, SNORD61, SNORD67, SNORD74, SNORD83B, SNORD87, SNRNP48, SNRPC, SNRPG, SNTG1, SNU13, SNUPN, SNX13, SNX24,
SNX27, SNX6, SOCS2, SOCS5, SON, SORBS2, SORD, SOWAHB, SOX5, SPACA9, SPAG1, SPAG16, SPAG5, SPAG5-AS1, SPATA32, SPATA33, SPATA7, SPC24, SPCS1, SPDL1, SPECC1L, SPEN, SPEN-AS1, SPHK2, SPICE1,
SPIDR, SPIN3, SPMIP8, SPOUT1, SPPL3, SPRING1, SPRY2, SPRY3, SPTSSB, SRA1, SRC, SRD5A3, SREK1, SREK1IP1, SRGAP1, SRP54, SRPRA, SRSF11, SRSF12, SS18, SSR2, SSTR3, ST18, ST20, ST3GAL5,
ST6GAL2, ST7, STAC2, STAG3L2, STAM2, STAMBPL1, STARD5, STAU2, STEAP1, STIL, STK24, STK32A, STK32B, STK33, STON1, STON1-GTF2A1L, STPG2, STRIP2, STT3B, STUM, STX11, STX8, STYX, SUCLG2, SULT1A1,
SULT1C4, SUMF2, SURF1, SURF2, SUZ12, SWAP70, SYBU, SYDE2, SYMPK, SYNM, SYPL2, SYT14, SZRD1, TAAR6, TAB3, TACR1, TAF13, TAF4B, TAF7, TAF9, TAFA4, TAL1, TAMM41, TAPBPL, TASP1,
TBC1D1, TBC1D19, TBC1D25, TBC1D31, TBC1D8, TBC1D8B, TBC1D9, TBCK, TBK1, TBXA2R, TCAF1, TCEA3, TCEAL4, TCEAL5, TCF7L1, TCTN1, TDRP, TEAD2, TEAD3, TEC, TEDC2, TEKT2, TEKT3, TENT5A, TENT5C,
TERF1, TERF2, TEX22, TEX9, TFAP4, TFG, TGFBR1, TGIF2-RAB5IF, TGS1, THAP6, THBD, THG1L, THNSL1, THOC1, THOC7, THRB, THSD7A, TICRR, TIGD3, TIGD4, TIGD6, TIMM8A, TIPIN, TK1, TK2,
TLCD3A, TLL2, TLR1, TLR2, TLR3, TM2D1, TMC7, TMEM101, TMEM106B, TMEM126A, TMEM126B, TMEM141, TMEM143, TMEM154, TMEM167A, TMEM169, TMEM17, TMEM171, TMEM176A, TMEM176B, TMEM177, TMEM192, TMEM196, TMEM209, TMEM216,
TMEM232, TMEM237, TMEM244, TMEM245, TMEM255A, TMEM26, TMEM268, TMEM272, TMEM273, TMEM35B, TMEM37, TMEM38B, TMEM44, TMEM53, TMEM67, TMEM68, TMEM87A, TMOD2, TMPO, TMPPE, TMSB10, TMSB15B, TMSB4X, TMX2, TMX2-CTNND1,
TNFAIP2, TNFRSF11B, TNKS, TOB2P1, TOMM5, TOMM70, TOP1MT, TOPBP1, TOPORS, TOR3A, TPD52L1, TPP2, TPPP, TPPP3, TPTE2P1, TPX2, TRAF3IP2-AS1, TRAF5, TRAM1L1, TRAPPC13, TRAPPC2, TRAPPC5, TRAPPC6B, TRAPPC8, TRIM21,
TRIM23, TRIM24, TRIM46, TRIM61, TRIM67, TRMO, TRMT11, TRMT112, TRMT2B, TRMT44, TRMU, TROAP, TRPC4, TRPC4AP, TRPC5, TRPM4, TRPM7, TSC22D3, TSC22D4, TSEN2, TSFM, TSG101, TSHR, TSHZ1, TSLIG3A,
TSN, TSPAN12, TSPAN15, TSPAN19, TSPAN3, TSPAN6, TSR2, TTC21B, TTC28, TTC28-AS1, TTC38, TTF2, TTI1, TTK, TTPA, TUBE1, TULP4, TUSC3, TVP23B, TVP23C, TVP23C-CDRT4, TXLNG, TXN, TXNDC16, TXNDC9,
TXNRD1, TXNRD3, TYMS, TYW5, UACA, UBAP1, UBAP2, UBB, UBE2D4, UBE2Q2P1, UBE2R2, UBE2T, UBE2V2, UBE2W, UBE4A, UBE4B, UBL5, UBLCP1, UBP1, UBQLN1, UBR1, UBXN7, UBXN8, UCHL3, UCHL5,
UFL1, UFM1, UGGT2, ULBP3, ULK4, UNC119, UNQ6494, UPF2, UPF3B, UPK3A, UQCC1, UQCR10, UQCRB, UQCRFS1, URGCP, USO1, USP10, USP12, USP14, USP15, USP34, USP40, USP48, USP6NL, USP8,
UTP14A, UTP3, UVSSA, VAC14, VAMP4, VAMP7, VAV2, VAV3, VCPIP1, VEGFC, VGLL3, VHL, VIRMA, VMA21, VPS13B, VPS13D, VPS26A, VPS33A, VPS35, VPS53, VPS54, VSIG10, VTA1, VTRNA1-1, VWA3B,
VXN, WARS2, WASF2, WASH2P, WASHC2A, WASHC2C, WASHC3, WASL, WBP11, WDR19, WDR27, WDR33, WDR5, WDR75, WDR89, WDSUB1, WFDC3, WHAMMP3, WIPF2, WNK1, WNT2, WNT3, WNT5A, WRAP73, WTIP,
XAF1, XK, XPO6, XRCC2, XRCC4, XRCC6, XYLT2, YAE1, YBX2, YIPF4, YIPF6, YJU2, YME1L1, YTHDF3, ZBED3, ZBED6, ZBTB2, ZBTB20, ZBTB7C, ZBTB8A, ZBTB8B, ZC3H12C, ZC3H15, ZC3H8, ZC3HC1,
ZCCHC10, ZCCHC4, ZDHHC15, ZDHHC3, ZDHHC8BP, ZFAND1, ZFAND4, ZFAT, ZFP1, ZFP2, ZFP28, ZFP3, ZFP30, ZFP64, ZFP69B, ZFP90, ZFPM1, ZFR2, ZFTA, ZFTRAF1, ZFYVE16, ZFYVE9, ZHX3, ZIK1, ZKSCAN2,
ZKSCAN4, ZMAT3, ZMAT5, ZMPSTE24, ZMYND19, ZNF10, ZNF106, ZNF112, ZNF132, ZNF138, ZNF14, ZNF140, ZNF141, ZNF155, ZNF18, ZNF180, ZNF181, ZNF189, ZNF197, ZNF200, ZNF204P, ZNF211, ZNF215, ZNF221, ZNF223,
ZNF226, ZNF229, ZNF230, ZNF233, ZNF234, ZNF235, ZNF239, ZNF248, ZNF25, ZNF256, ZNF257, ZNF26, ZNF266, ZNF273, ZNF274, ZNF28, ZNF284, ZNF285, ZNF286A, ZNF30, ZNF300, ZNF300P1, ZNF317, ZNF331, ZNF333,
ZNF33A, ZNF33B, ZNF345, ZNF350, ZNF354C, ZNF366, ZNF382, ZNF396, ZNF397, ZNF398, ZNF410, ZNF420, ZNF425, ZNF426, ZNF429, ZNF43, ZNF433, ZNF436, ZNF440, ZNF442, ZNF443, ZNF454, ZNF461, ZNF468, ZNF470,
ZNF471, ZNF486, ZNF491, ZNF501, ZNF502, ZNF503, ZNF506, ZNF527, ZNF529, ZNF530, ZNF543, ZNF546, ZNF551, ZNF557, ZNF559, ZNF559-ZNF177, ZNF568, ZNF571, ZNF573, ZNF577, ZNF579, ZNF584, ZNF585A, ZNF585B, ZNF597,
ZNF600, ZNF610, ZNF611, ZNF613, ZNF614, ZNF615, ZNF620, ZNF623, ZNF624, ZNF630, ZNF639, ZNF652, ZNF655, ZNF658, ZNF660, ZNF669, ZNF670, ZNF670-ZNF695, ZNF671, ZNF675, ZNF677, ZNF684, ZNF7, ZNF70, ZNF701,
ZNF703, ZNF71, ZNF713, ZNF717, ZNF724, ZNF726, ZNF727, ZNF75D, ZNF763, ZNF765, ZNF77, ZNF773, ZNF774, ZNF778, ZNF780B, ZNF781, ZNF786, ZNF790, ZNF793, ZNF804A, ZNF808, ZNF81, ZNF815P, ZNF816, ZNF816-ZNF321P,
ZNF829, ZNF83, ZNF833P, ZNF84, ZNF846, ZNF85, ZNF862, ZNF879, ZNF883, ZNF90, ZNF93, ZNHIT6, ZNRF2P1, ZPBP, ZPR1, ZRSR2, ZSWIM2, ZSWIM5, ZWINT, ZZZ3
